sotalol
Homo sapiens, DSigDB

Evidence: ChEMBL activity

Targets (7):
- ADRB1 (adrenoceptor beta 1)
- ADRB2 (adrenoceptor beta 2)
- CYP1A2 (cytochrome P450 family 1 subfamily A member 2)
- CYP2C19 (cytochrome P450 family 2 subfamily C member 19)
- CYP2C9 (cytochrome P450 family 2 subfamily C member 9)
- CYP2D6 (cytochrome P450 family 2 subfamily D member 6 (gene/pseudogene))
- CYP3A4 (cytochrome P450 family 3 subfamily A member 4)
